Organism: Mus musculus
Source: MSigDB 2026.2.Mm, Mammalian Phenotype Ontology

Members (24):
Cckar Pax6 Cln3 Rab23 Lrp8 Vax1 Htt Mir582 Foxj1 Reln Ncam1 Rbl1 Shh Ccdc88a Arx Dab1 Dlg5 Npy1r Lgals1 Mcm2 Zbtb18 Ccdc39 Npy2r Fzr1

Set: MP_ABNORMAL_POSTNATAL_SUBVENTRICULAR_ZONE_MORPHOLOGY
any structural anomaly of the mitotically active layer of cells surrounding the brain ventricles in the adult that consists of migrating neuroblasts, astrocytes and transitory amplifying progenitor cells
Exact source: MP:0004275
